Gene set: PMC6042247-NIHMS966841-supplement-Sup Table 2.xlsx-HALLMARK MYC TARGETS V2 xls-PROBE MYC
Species: Homo sapiens
Database: Enrichr library Rummagene transcription factors
Study: PMC6042247
Set type: gene sets mined from supplementary tables of open-access papers
Resource: https://rummagene.com/

Genes (47):
- IMP4 (IMP U3 small nucleolar ribonucleoprotein 4)
- WDR74 (WD repeat domain 74)
- PPAN-P2RY11 (PPAN-P2RY11 readthrough)
- PLK4 (polo like kinase 4)
- PRMT3 (protein arginine methyltransferase 3)
- CDK4 (cyclin dependent kinase 4)
- BYSL (bystin like)
- SORD (sorbitol dehydrogenase)
- NPM1 (nucleophosmin 1)
- LAS1L (LAS1 like ribosome biogenesis factor)
- MPHOSPH10 (M-phase phosphoprotein 10)
- EXOSC5 (exosome component 5)
- CBX3 (chromobox 3)
- HK2 (hexokinase 2)
- MCM4 (minichromosome maintenance complex component 4)
- HSPD1 (heat shock protein family D (Hsp60) member 1)
- PA2G4 (proliferation-associated 2G4)
- PHB1 (prohibitin 1)
- PPRC1 (PPARG related coactivator 1)
- NOLC1 (nucleolar and coiled-body phosphoprotein 1)
- SRM (spermidine synthase)
- DDX18 (DEAD-box helicase 18)
- SUPV3L1 (Suv3 like RNA helicase)
- RCL1 (RNA terminal phosphate cyclase like 1)
- TFB2M (transcription factor B2, mitochondrial)
- UTP20 (UTP20 small subunit processome component)
- IPO4 (importin 4)
- GNL3 (G protein nucleolar 3)
- NOC4L (nucleolar complex associated 4 homolog)
- NIP7 (nucleolar pre-rRNA processing protein NIP7)
- PPAN (peter pan homolog)
- FASTKD4 (FASTK mitochondrial RNA regulator 4)
- RABEPK (Rab9 effector protein with kelch motifs)
- TCOF1 (treacle ribosome biogenesis factor 1)
- PUS1 (pseudouridine synthase 1)
- UNG (uracil DNA glycosylase)
- SLC19A1 (solute carrier family 19 member 1)
- MCM5 (minichromosome maintenance complex component 5)
- HSPE1 (heat shock protein family E (Hsp10) member 1)
- TMEM97 (transmembrane protein 97)
- SLC29A2 (solute carrier family 29 member 2)
- MYBBP1A (MYB binding protein 1a)
- GRWD1 (glutamate rich WD repeat containing 1)
- PLK1 (polo like kinase 1)
- MAP3K6 (mitogen-activated protein kinase kinase kinase 6)
- WDR43 (WD repeat domain 43)
- PES1 (pescadillo ribosomal biogenesis factor 1)
